Organism: Candida tropicalis MYA-3404
Source: Gene Ontology annotations
Aspect: biological process
Evidence codes: IEA electronic annotation

Genes annotated directly (2):
- CAS5 (Cas5p): acts upstream of or within, IEA
- DAP1 (Dap1p): acts upstream of or within, IEA

GO term: regulation of ergosterol biosynthetic process
Any process that modulates the frequency, rate or extent of the chemical reactions and pathways resulting in the formation of ergosterol.
Identifier: GO:0032443
Parent terms: is a regulation of sterol biosynthetic process; is a regulation of alcohol biosynthetic process
Regulates: regulates ergosterol biosynthetic process
